Organism: Homo sapiens
Source: ChEA3 tissue library, liver
Content: genes co-expressed with the factor in samples of this tissue

Co-expressed genes (300):
CYP4Z2P, LMX1B, TFAP2A, TMEM63C, FGF7P1, LLNLR-304A6.2, PROB1, PHF12, ANKRD30B, PDZD2, MTCL2, PIP4K2B, ALDH3B2, GNRHR2, ELAPOR1, IKBKB, RSKR, RP11-560O20.1, CDK12, FBXL20, MLLT6, ERBB2, TPO, RP11-578F21.4, GRAMD4P8,
RP11-483E23.2, NXPH1, KB-1562D12.2, BLTP2, RAB6C, RP11-184J23.2, FTO, ANKRD30A, CFAP54, RUNX1, FGF5, TMEM212, RP11-2G17.1, SSH2, ZMAT4, RP11-346M5.1, C4orf36, ORC4, PROCA1, GSG1, NUFIP2, IRX5, GOLGA8F, NEDD4, PBX1,
RPS20P22, HERC2P8, HERC2P5, AC012513.4, CTD-2046J7.1, MED1, GRIK1, RP11-153M7.3, MUC6, SLC4A8, ACBD7, SYNE2, PIK3R3, MTCYBP28, GIT1, POTEI, GPR179, CPLANE1, ITIH6, ASB3, TBC1D8B, INPP5J, SUSD2, SEPHS1P1, PCGF2,
RP11-497H16.5, FGFR1, KMT2D, VN1R53P, TRAF4, DACT3, ARHGAP22, XKR9, RASEF, SPDEF, ODF2L, CAPN13, HNRNPA1P14, FMN1, ZNF209P, CELSR1, AC006449.1, AC006449.2, CFAP53P1, NR2F2, SSC5D, ESR2, TRPS1, PARP15, ARHGAP40,
PCDHGB3, WDPCP, CYSLTR1, ZNF814, KLHL33, FAM222B, SUPT6H, OR52X1P, ZNF609, CLSTN2, ZNF91, LASP1, KAT6A, ASTN2, OR4K12P, HMGN1P36, LA16C-431H6.6, TP53I11, PCDHGA5, GOSR1, MLPH, MTND5P19, ZNF587, KRTAP4-16, NUP155,
ARFGEF3, AFF3, ABCC12, ZNF552, PCDHGB1, TULP4, SIPA1L3, OPHN1, RP11-124L9.1, POLR2J3, RP11-97N10.1, IRGM, SPC25, RP11-402K9.1, SLC25A39P1, ZNF98, ZMIZ1, C1QBPP2, GLRA3, SYCP2, KRT18P47, FSIP2, GATA3, PGAP3, N4BP3,
CELSR2, WNK4, NLK, BTG3P1, YLPM1, ABCC11, TTC6, RP11-64C12.7, OR2W6P, DPRXP4, SPDYE16, RP11-124L9.2, SRCAP, RP11-823P9.3, FAM241A, INSYN2A, CASZ1, GYG2P1, CEP126, AC007040.11, RP5-996D20.3, ATP9B, HTN1, HLA-V, COL28A1,
SIX4, ZNF8, ZNF793, KPNA5, ZBTB25, NSD3, MIPOL1, GREB1, PCDHGA11, GAL3ST4, DOCK1, SLC9A4, THSD4, TFAP2B, POM121L6P, SIX1, DROSHA, ARL10, MYO6, NUTM2B, TCTN1, MYO18A, FAM27E2, SRGAP1, TMEM161BP1,
RP13-213K19.1, NAV3, PATJ, ZNF785, PCDHB9, S1PR3, FRMPD3, ARHGAP32, AC004813.1, TAOK1, PRR36, KLF8, ZNF135, GRIK3, SYT1, WTIP, IZUMO2, SLC35E2B, PCDHGA4, SPTLC2, STARD3, TRIM62, HIVEP3, RP11-747H7.1, RAD9A,
PEAK1, MTND5P18, LINC03042, ZBTB8A, BMPR1B, GRPR, ADGRA2, RP11-452D2.2, ATAD5, MORC4, ARID1A, MTND5P24, NRK, FABP5P14, SCGB2A2, BCL2, NBPF6, SLC35E3, LDHAL6CP, SFT2D2, LINC02898, HNRNPA1P57, LRRN4CL, NUMA1, SEMA3F,
SLC15A2, PCDHA4, CPB1, SHISA9, NHSL2, RET, SLC2A11, ST6GALNAC2, GABPB2, TMEM45A, TBC1D9, ZNF431, PRDM2, RP5-1000K24.2, RP11-436M15.1, ZC3H11D, PCDHGA9, PCDHGA6, KCNK6, IRGQ, SPDYE3, RP11-216M21.1, GRAMD4P3, HNRNPA3P11, TNRC18P1,
C3orf52, PTPRT, MTND5P30, RP11-383B24.3, AKAP5, COL1A1, MUC16, SPATA31G1, PRLR, SULT1B1, COPS8P2, ARID5B, ZBTB8B, SYTL2, RP11-1023L17.2, HCAR1, HID1, LZTS1, AL023806.1, AC017081.1, AC017081.3, RP11-317B17.4, RERE, KRTAP12-4, RPL9P30

Transcription factor: PKNOX2 (PBX/knotted 1 homeobox 2)
